Factor: LEF1 (lymphoid enhancer binding factor 1)
Species: Homo sapiens
Database: ChIP-Atlas target genes
Method: ChIP-seq peaks within 5 kb of the transcription start site, averaged over public experiments; at most 1,000 genes are listed

Genes ranked by mean peak score (1000):
DRAP1, C11orf68, MTRNR2L1, FRG2C, SNX15, DUX4, QRICH1, HYAL2, CDK12, SLC38A8, DENR, FRG2, INAFM2, FAM53C, CDC25C, HASPIN, ZNF503, PPP1R13L, POLR1G, ATXN7L2, SLC25A28, MNT, TJP3, GGA1, BAZ2A,
COL23A1, NFATC4, MED1, ZNF219, PXK, TMEM253, KDM6B, KLF1, GCDH, TUBB3, MC1R, GTPBP6, ADGRL1, SPATC1L, LSR, TSEN54, CASKIN2, CUEDC2, ARRDC4, ZNF687, PEX5, UBXN10, PLA2G2C, STK35, BANP,
ZZZ3, CDIPT, GMFB, ZNF668, ZNF646, RNF187, RMC1, ABHD12B, ZBTB7B, MFSD12, CPPED1, YARS1, S100PBP, TUBGCP5, ZMYM3, PRDM15, MTRNR2L2, MSH3, DHFR, RPN2, MROH8, DNAH2, IL19, IL10, ASXL1,
CASZ1, CASS4, GHDC, ERCC6L2, AURKAIP1, TARDBP, NOP14, GRK4, MTRNR2L8, HINT3, MRPS23, PDK2, RCAN1, PFDN4, C19orf53, UBC, KMT2A, SLC25A39, USP36, SKA3, MRPL57, MAD1L1, LEF1, RGPD2, RGPD1,
GPR84, RWDD1, CGB1, NHSL3, EFCAB14, SRGAP2, RUMY1, OGA, BAHCC1, IREB2, GBA1, DOLPP1, PPP2R5B, WWOX, SEPTIN9, ELK4, PPOX, SLC35E2A, FAM20B, MAP3K7CL, CCT8, P4HB, DENND4A, AKT2, UNK,
SWI5, GOLGA2, TPRA1, SLC25A11, RNF167, ATR, TEDC1, CRIP1, POC1B-GALNT4, GALNT4, EPB41L5, CTDSP1, TSPAN4, POLR2L, REG3A, SURF4, ADAMTSL4, TMEM18, KANSL3, FER1L5, VASP, PCNX3, MAP3K11, RUMY3, CGB2,
SIDT2, PRPF40A, ARL6IP6, RPL22, ZNF703, MTF2, FLCN, ROBO1, COA8, BAG5, NDUFS7, SP2, EXD1, CHP1, LPIN1, CDX2, ARF3, ELAPOR2, ADAMTSL5, SMARCD2, SPRING1, RNFT2, TRABD, RPS11, USHBP1,
BABAM1, TACC1, KIF1C, INCA1, GIT2, ANKRD13A, HDGF, MCOLN1, CNOT1, PHF5A, ACO2, HNRNPUL1, PLEKHA8, INTS10, TRAPPC9, STXBP4, COX11, RFX1, GRHL3, RBBP5, HSPA4, PAXBP1, LRPPRC, PPP6R1, TTC21B,
FBRS, ATF7-NPFF, ATF7, NDUFS3, KBTBD4, TBL1X, PPP5D1P, CALM3, ZNF77, SRGAP2B, RUMY4, TRAPPC6B, PNN, DIO1, AP3M2, INO80C, STYXL1, HSP90AB1, ARID3A, RBM48, PEX1, ARMH3, STAP2, MPND, RPL7A,
MED22, CYB5R4, UBALD2, PPP4R3B, DYNC2I1, SERPIND1, PPIH, SRD5A3, MEF2D, DNM2, CNOT3, ARID1A, CENPN, SLC35E2B, SEC22C, PSPN, ALKBH7, RPS19, SLC35B1, SP5, ZNF76, NFIB, PSMD3, MYO9B, HAUS8,
TDP1, EFCAB11, COPS4, COMMD7, BTBD10, DDX59, IQCE, BRAT1, KHSRP, TMOD1, TMEM88, AKNA, KLHDC10, ITPRIP, E2F6, LOC102724652, CRYAA, PXMP2, POLE, NKTR, CUL2, NAA38, ARID4A, RPL12, LRSAM1,
EIF3B, ZNF609, LRATD2, TIGD5, EEF1D, SNRPC, CYB5D1, RBPJ, RC3H2, OR10AD1, MEMO1, PUS10, PEX13, PHETA1, NOL8, CENPP, ZNF335, LRCH4, FBXO24, WDR74, PALD1, SKA2, PRR11, FBXO46, RFXANK,
BORCS8, MOB1B, NKD1, CABLES2, SURF6, AXIN2, PSMA1, CNOT6, TSN, RTN4RL1, DPH1, FAM110A, REEP4, RHBDD3, EWSR1, KPNB1, SNX12, FLNA, FBXO8, CEP44, KMT2D, BMAL1, STIP1, INO80, TCF3,
SIRT4, GLO1, PITPNA, SLC16A11, FSCN1, MAMDC2, SRGAP2C, RUMY2, ZWINT, USP3, NSA2, GFM2, UBE2I, LRMDA, PPP1R9B, KDSR, UROD, HECTD3, TEX2, KDM3A, SSBP1, VILL, TAS2R50, TRIP10, GPR108,
OAZ2, SPAAR, TDRKH, PRDX1, PHPT1, MAMDC4, ITGB3BP, EFCAB7, AMOTL2, WIZ, VAMP5, COQ8A, MPV17L2, ATP2B4, COLGALT1, ENPEP, ZNF574, ILF2, BZW2, AGPAT1, PRAME, TOMM40, ZNF692, KIF5A, DCTN2,
MACC1, YJU2, KYAT1, SREBF2, PRKDC, MCM4, WASHC2C, ATG16L2, TOMM22, ASH2L, NTMT2, CIC, HHIPL1, CCDC85C, PTPRF, PTCD1, CPSF4, AXL, ETFBKMT, CDK17, STX16, CACTIN, MTRNR2L9, POLR2J3, TNRC6B,
WWP1, PARK7, PROSER1, NHLRC3, WDR43, DPY19L4, WDR97, MAF1, SSBP2, NYNRIN, SLC25A32, DCAF13, PMF1-BGLAP, PMF1, B4GALT2, ATP6V0B, SYT7, HSPA9, NR6A1, RRBP1, DIABLO, SREK1IP1, CWC27, EIF2AK3, IQCH,
AAGAB, PSMD5, CCNI, OTUB2, WBP1L, PUF60, PGP, BRICD5, TMPRSS11E, SH3GL1, CHAF1A, DAXX, PRKACA, LNPEP, SNX32, SMG5, RNF103-CHMP3, RMND5A, POLG, INPPL1, SUGP1, MAU2, INTS4, SLC26A8, MAPK14,
ZBTB22, TAPBP, GIMAP5, DEK, CKAP5, HMGCS1, PGLYRP4, EIF2D, YOD1, PFKFB2, PRKAB1, FAN1, PSIP1, TUBB4B, ZNF300, PGD, RNASE1, STX18, NUF2, ILF3, TMEM79, DISP3, POLR2E, CCDC116, PSD,
FBXL15, ZAP70, TEPSIN, NDUFAF8, TAF15, SLX4IP, NSFL1C, MKKS, PRKCI, TRUB2, COQ4, ACAP1, KMT5C, CAPNS1, LAMP1, BORCS6, WASHC2A, NOP16, HIGD2A, GRK6, VAMP8, WDR81, CYRIB, CYP2R1, CLCN7,
RPS12, SEC24C, WBP1, PCDH9, INO80B, ASH1L, XXYLT1, TADA1, FUS, SPSB2, TBC1D14, C8orf58, SMAD7, FBXW5, C8G, PTEN, KLLN, TMEM40, GLIPR1L1, CAPS2, GCLC, IST1, ERAP2, PRR19, PAFAH1B3,
GRB2, YY1AP1, DAP3, HSP90B1, ETF1, GREB1, ANKHD1-EIF4EBP3, ANKHD1, REM2, ANKFY1, CLPTM1, KMT2E, CCDC77, RNF151, USPL1, HMGB1, CNPY3, OSGIN1, RAP2A, USF3, LRRC8A, HIGD1A, ZFAND3, RBM27, H4C8,
GTF2H4, TMED2, KLF9, NEURL4, TMEM14C, SEPTIN5, FLYWCH1, BMF, PAK4, SLC25A23, LIN54, CRB3, SQSTM1, C3orf86P, ZNF524, FIZ1, RPS27, RAB13, TMEM107, KLF13, SMIM29, NUP214, TAOK3, ZNF595, OSBP,
CCDC59, SHISA5, DCLRE1B, AP4B1, SETD1A, PIP4P1, TMBIM6, ANKMY2, PDE6D, COPS7B, DCP1A, PPIB, SLC25A42, SRPK2, SLC39A6, PMVK, PROSER3, HSPB6, CDKN1B, HEXIM1, ATP5F1B, ABCB10, RPS28, NDUFA7, TPGS1,
LRIG1, FAH, CLUH, VPS72, HIVEP1, FAM167A, ANKRD39, TAGLN2, PER1, MIA3, RBM15, PIK3R3, TOP3B, TMEM242, OASL, ULK4, SATB2, TRIM35, TMEM14B, PTK2B, PTMA, DBP, ZNF555, PYCR2, DCP1B,
CCDC88A, MAGED2, NARF, RNPS1, C21orf91, DNAJC16, CASP9, ACKR2, ZNF628, RHOT1, KIAA2013, KAT7, SUPV3L1, LRP12, PPM1L, MFAP3L, DNMT1, GP1BB, NME1-NME2, NME1, TOP2A, MRTFA, ATOSB, ZSCAN30, NUDT2,
KIF24, ITGB1BP1, CPSF3, HEATR5A, CDCA7L, TLE3, CHCHD2, USP1, ZFYVE21, XRCC3, METTL16, RESF1, HOMEZ, FBXO33, DPP9, NEK2, USP35, RPL17-C18orf32, RPL17, KCTD21, SP1, CENPVL3, PITPNM1, SGMS1, KRT8,
POFUT3, TBCB, POLR2I, OVOL3, SLC26A6, DMAP1, NLK, BRD3OS, RUNX1, APOLD1, POR, ZKSCAN2, FOSL2, FXYD2, SZRD1, ANAPC5, PAN2, IL23A, TRNAU1AP, PLOD1, RSPO2, TYK2, PEX3, ADAT2, NRP1,
TNFAIP3, SF3A3, HNRNPH1, SDE2, EPB41, FDXACB1, CFAP68, EMD, ZDHHC8, SULT2B1, SPAG8, HINT2, RNF44, PDXDC1, ZBTB38, RPL34, FZD1, IMMP2L, RARA, TBC1D10B, MYL11, C19orf48P, LRRC37A3, UBFD1, EARS2,
SYT11, MRPL40, HIRA, GON4L, ZNF518A, ZMPSTE24, BCL6, FASTKD2, IFT52, ZNF142, BCS1L, LSG1, HIPK1, RTTN, LENG1, CITED2, IFITM5, NBEAL2, ZNF443, RPL32, TMEM167B, OPRL1, LKAAEAR1, RBSN, LZTFL1,
HSPE1-MOB4, HSPE1, HSPD1, MRPS18C, HELQ, GNB2, PET117, KAT14, YPEL5, DOHH, SELENOH, H1-0, GCAT, INSR, DCAF10, ABCA7, FAM135A, TAF6, OBSL1, INHA, CNPY4, MST1, EVI5L, RPL15, NKIRAS1,
GET3, NFE2, SYVN1, FKBPL, ATF6B, TRIP4, ISOC2, BRF2, TSKS, AP2A1, ADGRG1, ZNF451, IBA57, NRCAM, VWA7, GALE, UTP18, MBTD1, UBE2C, SUDS3, ANKRD12, KEAP1, PEX16, LARGE2, YTHDF2,
MRPL52, LARP1, CDCA7, PTGIR, MYL12A, FGF9, SNAP29, PI4KA, CELF2, MAML3, WDR19, CCNG2, C19orf25, TUT7, IER5, ACTR1B, C10orf143, FGF18, XPC, MLLT6, LSM3, FRAS1, MDM4, KATNB1, SPATA24,
TAF1B, RNF121, LOC100133315, SLX1B, SLX1A, INAVA, BOLA2B, BOLA2, NFE2L2, INTS12, GSTCD, CDON, GOLGA6B, MARCHF2, COMMD6, MRPL21, IGHMBP2, KAT6B, GET4, PEX11B, PGK1, FKBP8, TGM6, SHC1, CKS1B,
RANBP9, ENPP2, SPAG7, KCNH2, PTDSS1, MTERF3, AP3B1, MTMR4, MCCC1, LSM5, AVL9, TANGO2, AHCYL2, SHKBP1, NSUN7, MIEF2, FLII, ARMC12, CNEP1R1, PYM1, DGKA, C17orf75, NDUFB1, CPSF2, OR2T1,
NBPF1, MPP2, KIF5B, DRC7, RAB5B, RAP1A, IRF2, SINHCAF, PPM1F, ZNF416, SLFN14, MAD2L2, PIAS4, ZBTB32, TMEM222, SACM1L, RNF5, PCMTD2, IRF2BP1, CHD2, CLDN9, FUT1, FGF21, TTC23, LRRC28,
CRKL, WASHC3, ATP5MC1, NFYC, REXO4, ATP8A1, ADAMTS13, TTLL4, NOL12, ZNF292, PTDSS2, ETHE1, TPM4, ZNF672, BEND5, CELSR2, SLX9, TOM1L2, DRC3, MRPS31, NEU1, TEX46, KDM1A, GOLGA6L7, TUT1,
KCNAB2, SRP9, MED23, BROX, AIDA, E2F1, FOS, CCDC38, AMDHD1, PDE8A, BMS1, FARSA, COA6, CALR, ZBTB45, STMP1, MAP4K1, EIF3K, HNRNPL, GALM, RCSD1, RBX1, RPL5, NR1D1, PHF19,
STK11, SELPLG, PRCD, TMEM245, LMAN2, MLEC, KMT2C, CDH1, BOLA2-SMG1P6, VPREB1, SCAMP1, UPF2, NOC2L, KLHL17, DNAJB12, SUPT5H, MRPL34, DDA1, REST, G3BP1, FNIP1, COPZ1, CENPE, MAP2K3, HDGFL2,
TMEM160, HNRNPC, SELENOW, YWHAQ, RASGRP3, ARL6IP4, SMG7, ENSA, SUCO, RABEP1, GTF2F2, PIKFYVE, MCM7, AP4M1, HOXC13, FRA10AC1, CCAR2, POLDIP3, PHF3, ARID2, ANTXR2, POC1A, KPTN, MOB4, ACYP2
